GO term: serotonin receptor activity
Species: Homo sapiens
Database: Gene Ontology annotations
Description: Combining with the biogenic amine serotonin and transmitting a signal across a membrane by activating some effector activity. Serotonin (5-hydroxytryptamine) is a neurotransmitter and hormone found in vertebrates and invertebrates.
Identifier: GO:0099589
Parent terms: is a transmembrane signaling receptor activity
Child terms with annotated genes: serotonin-gated monoatomic cation channel activity (5)
Aspect: molecular function
Evidence codes: IDA direct assay

Genes annotated directly (1):
- HTR4 (5-hydroxytryptamine receptor 4): enables, IDA (part of large intestinal transit; occurs in smooth muscle cell of colon; occurs in plasma membrane) PMID:33481771

Further genes annotated to more specific terms (5):
HTR3B, HTR3E, HTR3D, HTR3A, HTR3C
